Organism: Rattus norvegicus
Source: Alliance of Genome Resources disease annotations
Evidence codes: IEA electronic annotation

Associated genes (1):
- Tmtc3 (transmembrane O-mannosyltransferase targeting cadherins 3): implicated via orthology, IEA based on TMTC3 (Hsa)

Disease: lissencephaly 8
A lissencephaly characterized by delayed psychomotor development, intellectual disability with poor or absent speech, early-onset refractory seizures, and hypotonia that has material basis in homozygous or compound heterozygous mutation in the TMTC3 gene on chromosome 12q21.32.
Identifier: DOID:0112233
Synonyms: LIS8; TMTC3-RELATED CONDITION
Parent terms: is a lissencephaly; is a autosomal recessive disease
